Organism: Xenopus laevis
Source: Alliance of Genome Resources disease annotations
Evidence codes: IEA electronic annotation

Associated genes (2):
- mag.L (myelin associated glycoprotein L homeolog): implicated via orthology, IEA based on MAG (Hsa)
- mag.S (myelin associated glycoprotein S homeolog): implicated via orthology, IEA based on MAG (Hsa)

Disease: hereditary spastic paraplegia 75
A hereditary spastic paraplegia that has material basis in mutation in the MAG gene on chromosome 19q13.
Identifier: DOID:0110820
Synonyms: autosomal recessive spastic paraplegia 75; autosomal recessive spastic paraplegia type 75; SPG75
Parent terms: is a autosomal recessive disease; is a cognitive disorder; is a hereditary spastic paraplegia
